Gene set: Mitochondrial iron-sulfur cluster biogenesis
Species: Homo sapiens
Database: Harmonizome dataset Reactome Pathways 2024
Link: https://reactome.org/PathwayBrowser/#/R-HSA-1362409
Set type: pathway
Association: protein-pathway associations from curated pathways
Measurement: association by literature curation

Genes (13):
- FDXR (ferredoxin reductase)
- SLC25A28 (solute carrier family 25 member 28)
- FDX2 (ferredoxin 2)
- LYRM4 (LYR motif containing 4)
- NFS1 (NFS1 cysteine desulfurase)
- ISCU (iron-sulfur cluster assembly enzyme)
- HSCB (HscB mitochondrial iron-sulfur cluster cochaperone)
- ISCA2 (iron-sulfur cluster assembly 2)
- FDX1 (ferredoxin 1)
- FXN (frataxin)
- GLRX5 (glutaredoxin 5)
- ISCA1 (iron-sulfur cluster assembly 1)
- SLC25A37 (solute carrier family 25 member 37)
